Organism: Rattus norvegicus
Source: Gene Ontology annotations
Aspect: biological process
Evidence codes: ISO sequence orthology

Genes annotated directly (1):
- Apoe (apolipoprotein E): involved in, ISO

GO term: negative regulation of postsynaptic membrane organization
Any process that stops, prevents or reduces the frequency, rate or extent of postsynaptic membrane organization.
Identifier: GO:1901627
Synonyms: down regulation of postsynaptic membrane organisation; down regulation of postsynaptic membrane organization; down-regulation of postsynaptic membrane organisation; down-regulation of postsynaptic membrane organization; downregulation of postsynaptic membrane organisation; downregulation of postsynaptic membrane organization
Parent terms: is a regulation of postsynaptic membrane organization; is a negative regulation of synapse organization
Regulates: negatively regulates postsynaptic membrane organization
